# Increased number of platelets

Organism: Homo sapiens
Source: Enrichr library DisGeNET
Set type: genes associated with a disease
Resource: https://www.disgenet.org

Genes (15):
- JAK2 (Janus kinase 2)
- ABL1 (ABL proto-oncogene 1, non-receptor tyrosine kinase)
- ELANE (elastase, neutrophil expressed)
- LMNA (lamin A/C)
- THPO (thrombopoietin)
- HBB (hemoglobin subunit beta)
- PMM2 (phosphomannomutase 2)
- STING1 (stimulator of interferon response cGAMP interactor 1)
- CALR (calreticulin)
- SH2B3 (SH2B adaptor protein 3)
- RPS19 (ribosomal protein S19)
- ZMPSTE24 (zinc metallopeptidase STE24)
- RUNX1 (RUNX family transcription factor 1)
- MPL (MPL proto-oncogene, thrombopoietin receptor)
- BCR (BCR activator of RhoGEF and GTPase)
